Organism: Mus musculus
Source: Mouse Genome Informatics, Mammalian Phenotype annotations of single-gene genotypes

Genes whose perturbation gives this phenotype (104):
- Aktip (AKT interacting protein): Aktip<tm1a(EUCOMM)Hmgu>/Aktip<tm1a(EUCOMM)Hmgu> PMID:29635765
- Arhgap1 (Rho GTPase activating protein 1): Arhgap1<tm1Yizh>/Arhgap1<tm1Yizh> PMID:17227869
- Atm (ataxia telangiectasia mutated): Atm<tm1Awb>/Atm<tm1Awb> PMID:8689683; Atm<tm1Bal>/Atm<tm1Bal> PMID:8843193
- Babam2 (BRISC and BRCA1 A complex member 2): Babam2<tm1b(EUCOMM)Wtsi>/Babam2<tm1b(EUCOMM)Wtsi> PMID:27001068
- Brca1 (breast cancer 1, early onset): Brca1<tm2Rjbr>/Brca1<tm2Rjbr> PMID:22034435; Brca1<tm2.1Cxd>/Brca1<tm2.1Cxd> PMID:22034435
- Brca2 (breast cancer 2, early onset): Brca2<tm1Cbl>/Brca2<tm1Cbl> PMID:9398843
- Btrc (beta-transducin repeat containing protein): Btrc<tm1Kin>/Btrc<tm1Kin> PMID:12843402
- Bub1 (BUB1, mitotic checkpoint serine/threonine kinase): Bub1<tm1.1Tvd>/Bub1<tm1.1Tvd> PMID:19117986
- Cbx2 (chromobox 2): Cbx2<tm1Cim>/Cbx2<tm1Cim> PMID:9043087
- Ccdc6 (coiled-coil domain containing 6): Ccdc6<tm1Afus>/Ccdc6<tm1Afus> PMID:25970781
- Cd44 (CD44 antigen): Cd44<tm1Mak>/Cd44<tm1Mak> PMID:15126101
- Cirbp (cold inducible RNA binding protein): Cirbp<tm1Jfuji>/Cirbp<tm1Jfuji> PMID:22711815
- Clpp (caseinolytic mitochondrial matrix peptidase proteolytic subunit): Clpp<Gt(IST11134F10)Tigm>/Clpp<Gt(IST11134F10)Tigm> PMID:23851121; Clpp<Gt(IST13563G11)Tigm>/Clpp<Gt(IST13563G11)Tigm> PMID:23851121
- Cripto (cripto, EGF-CFC family member): Cripto<tm1Eda>/Cripto<tm1Eda> PMID:9876177
- Ctc1 (CTS telomere maintenance complex component 1): Ctc1<tm1.1Schg>/Ctc1<tm1.1Schg> PMID:22531781
- Dcun1d1 (defective in cullin neddylation 1 domain containing 1): Dcun1d1<Gt(RRR261)Byg>/Dcun1d1<Gt(RRR261)Byg> PMID:21247897
- Dkc1 (dyskeratosis congenita 1, dyskerin): Dkc1<tm1.1Pjma>/Y PMID:21241452
- Dnm1l (dynamin 1-like): Dnm1l<tm1.2Hise>/Dnm1l<tm1.2Hise> PMID:19752021; Dnm1l<tm1.2Miha>/Dnm1l<tm1.2Miha> PMID:19578372
- Dph1 (diphthamide biosynthesis 1): Dph1<tm1Bhr>/Dph1<tm1Bhr> PMID:22869748
- Dsg2 (desmoglein 2): Dsg2<tm1Leu>/Dsg2<tm1Leu> PMID:12494996
- Eif3e (eukaryotic translation initiation factor 3, subunit E): Eif3e<tm1Fshb>/Eif3e<+> PMID:30087825
- Ep300 (E1A binding protein p300): Ep300<tm1Dli>/Ep300<tm1Dli> PMID:9590171
- Ercc6l (excision repair cross-complementing rodent repair deficiency complementation group 6 like): Ercc6l<tm1.2Ajlc>/Y PMID:30232008; Ercc6l<tm1.2Ajlc>/Ercc6l<+> PMID:30232008
- Fbxo22 (F-box protein 22): Fbxo22<em1Mkt>/Fbxo22<em1Mkt> PMID:26868148
- Fen1 (flap structure specific endonuclease 1): Fen1<tm2.1Bhsh>/Fen1<tm2.1Bhsh> PMID:24608430; Fen1<tm2.1Bhsh>/Fen1<+> PMID:24608430
- Fn1 (fibronectin 1): Fn1<tm1Ksek>/Fn1<tm1Ksek> PMID:12359774
- Fndc3b (fibronectin type III domain containing 3B): Fndc3b<tm1Maim>/Fndc3b<tm1Maim> PMID:19138685
- Fxn (frataxin): Fxn<em8Lutzy>/Fxn<em8Lutzy> PMID:32586831
- Gcn1 (GCN1 activator of EIF2AK4): Gcn1<em2Itohk>/Gcn1<em2Itohk> PMID:32324833
- Ggct (gamma-glutamyl cyclotransferase): Ggct<em1.2Smoc>/Ggct<em1.2Smoc> PMID:31400748
- Glrx3 (glutaredoxin 3): Glrx3<Gt(RRF094)Byg>/Glrx3<Gt(RRF094)Byg> PMID:21575136
- Gnl3 (guanine nucleotide binding protein nucleolar 3): Gnl3<tm1Rylt>/Gnl3<+> PMID:17000763
- Hat1 (histone aminotransferase 1): Hat1<tm1.1Mrpa>/Hat1<tm1.1Mrpa> PMID:23754951; Hat1<tm1.1Mrpa>/Hat1<tm1.1Mrpa> PMID:31290578
- Hdgfl2 (HDGF like 2): Hdgfl2<tm1Lex>/Hdgfl2<tm1Lex>
- Hspb1 (heat shock protein family B (small) member 1): Hspb1<tm1.1Jdn>/Hspb1<tm1.1Jdn> PMID:24143227
- Igfbp7 (insulin-like growth factor binding protein 7): Igfbp7<tm1.1Dds>/Igfbp7<tm1.1Dds> PMID:24505323
- Inca1 (inhibitor of CDK, cyclin A1 interacting protein 1): Inca1<tm1Cmt>/Inca1<tm1Cmt> PMID:21540187
- Itgb1 (integrin beta 1 (fibronectin receptor beta)): Itgb1<tm1Ehi>/Itgb1<tm1Ehi> PMID:11980921
- Jun (Jun proto-oncogene, AP-1 transcription factor subunit): Jun<tm1Pa>/Jun<tm1Pa> PMID:8330736
- Jund (jun D proto-oncogene, AP-1 transcription factor subunit): Jund<tm1Mya>/Jund<tm1Mya> PMID:11106750
- Kat2a (K(lysine) acetyltransferase 2A): Kat2a<tm2Roth>/Kat2a<tm2Roth> PMID:17325035
- Katnb1 (katanin p80 (WD40-containing) subunit B 1): Katnb1<tm1a(EUCOMM)Hmgu>/Katnb1<tm1a(EUCOMM)Hmgu> PMID:25521379
- Kif18a (kinesin family member 18A): Kif18a<gcd2>/Kif18a<gcd2> PMID:25824710
- Kmt2a (lysine (K)-specific methyltransferase 2A): Kmt2a<tm1.1Jjdh>/Kmt2a<tm1.1Jjdh> PMID:16951254
- Lig1 (ligase I, DNA, ATP-dependent): Lig1<tm1Dwm>/Lig1<tm1Dwm> PMID:11896201; Lig1<tm3Dwm>/Lig1<tm3Dwm> PMID:12124343
- Lig4 (ligase IV, DNA, ATP-dependent): Lig4<tiny>/Lig4<tiny> PMID:17554302
- Lmna (lamin A): Lmna<Dhe>/Lmna<+> PMID:21464947
- Lyar (Ly1 antibody reactive clone): Lyar<Gt(RRG292)Byg>/Lyar<Gt(RRG292)Byg> PMID:22815056; Lyar<Gt(RRG292)Byg>/Lyar<+> PMID:22815056
- Lzts1 (leucine zipper, putative tumor suppressor 1): Lzts1<tm1Cro>/Lzts1<tm1Cro> PMID:17349584
- Mad2l1bp (MAD2L1 binding protein): Mad2l1bp<tm1.2Itl>/Mad2l1bp<tm1.2Itl> PMID:27374329
- Mapk3 (mitogen-activated protein kinase 3): Mapk3<tm1Gpg>/Mapk3<tm1Gpg> PMID:20368360
- Mcm4 (minichromosome maintenance complex component 4): Mcm4<chaos3>/Mcm4<Gt(RRE056)Byg> PMID:17143284
- Mcm8 (minichromosome maintenance 8 homologous recombination repair factor): Mcm8<tm1.1Geno>/Mcm8<tm1.1Geno> PMID:22771120
- Mcm9 (minichromosome maintenance 9 homologous recombination repair factor): Mcm9<tm1.1Geno>/Mcm9<tm1.1Geno> PMID:22771120
- Med1 (mediator complex subunit 1): Med1<tm1Rgr>/Med1<tm1Rgr> PMID:10882104
- Med31 (mediator complex subunit 31): Med31<l11Jus15>/Med31<l11Jus15> PMID:20347762
- Mif (macrophage migration inhibitory factor (glycosylation-inhibiting factor)): Mif<tm1Gfr>/Mif<tm1Gfr> PMID:19188446; Mif<tm2Gfr>/Mif<tm2Gfr> PMID:19188446
- Myc (Myc proto-oncogene, bHLH transcription factor): Myc<tm1Atp>/Myc<+> PMID:11742404
- Nbn (nibrin): Nbn<tm1Xu>/Nbn<tm1Xu> PMID:11889050
- Ncoa4 (nuclear receptor coactivator 4): Ncoa4<tm1Msnt>/Ncoa4<tm1Msnt> PMID:24910095
- Ncoa6 (nuclear receptor coactivator 6): Ncoa6<tm1Hhs>/Ncoa6<tm1Hhs> PMID:15143190
- Nedd4 (neural precursor cell expressed, developmentally down-regulated 4): Nedd4<Gt(XA209)Byg>/Nedd4<Gt(XA209)Byg> PMID:18812566
- Npm1 (nucleophosmin 1): Npm1<tm1Ppp>/Npm1<tm1Ppp> PMID:16007073; Npm1<tm2Ppp>/Npm1<tm2Ppp> PMID:16007073
- Oga (O-GlcNAcase): Oga<Gt(YTC085)Byg>/Oga<Gt(YTC085)Byg> PMID:22314054
- Patz1 (POZ (BTB) and AT hook containing zinc finger 1): Patz1<tm1Pchi>/Patz1<tm1Pchi> PMID:22886576
- Pdgfrb (platelet derived growth factor receptor, beta polypeptide): Pdgfrb<tm4Sor>/Pdgfrb<tm4Sor> PMID:11124809
- Phc2 (polyhomeotic 2): Phc2<tm1Hko>/Phc2<tm1Hko> PMID:16024804
- Pik3cb (phosphatidylinositol-4,5-bisphosphate 3-kinase catalytic subunit beta): Pik3cb<tm1.1Ehi>/Pik3cb<tm1.1Ehi> PMID:18780892
- Polb (polymerase (DNA directed), beta): Polb<tm1.1Jbsw>/Polb<tm1.1Jbsw> PMID:22493258
- Pole4 (polymerase (DNA-directed), epsilon 4 (p12 subunit)): Pole4<tm1(KOMP)Vlcg>/Pole4<tm1(KOMP)Vlcg> PMID:29754823
- Ppp1r13l (protein phosphatase 1, regulatory subunit 13 like): Ppp1r13l<tm1.1Xlu>/Ppp1r13l<tm1.1Xlu> PMID:21930934; Ppp1r13l<tm1.1Xlu>/Ppp1r13l<+> PMID:21930934
- Ppp5c (protein phosphatase 5, catalytic subunit): Ppp5c<tm1.2Rhon>/Ppp5c<tm1.2Rhon> PMID:21921034
- Prmt6 (protein arginine N-methyltransferase 6): Prmt6<tm1.2Rchd>/Prmt6<tm1.2Rchd> PMID:22904064
- Psme3 (proteaseome (prosome, macropain) activator subunit 3 (PA28 gamma, Ki)): Psme3<tm1Jjm>/Psme3<tm1Jjm> PMID:15004203
- Ptges3 (prostaglandin E synthase 3): Ptges3<tm1Nkt>/Ptges3<tm1Nkt> PMID:17719010
- Ptk2 (PTK2 protein tyrosine kinase 2): Ptk2<tm1Heen>/Ptk2<tm1Heen> PMID:19776009
- Rad54l2 (RAD54 like 2 (S. cerevisiae)): Rad54l2<Gt(A016E03)Oaj>/Rad54l2<Gt(A016E03)Oaj> PMID:17374848
- Raf1 (Raf1 proto-oncogene, serine/threonine kinase): Raf1<tm1Zim>/Raf1<tm1Zim> PMID:9767153
- Rbm3 (RNA binding motif (RNP1, RRM) protein 3): Rbm3<tm1Ttg>/Rbm3<tm1Ttg> PMID:21684257
- Recql (RecQ protein-like): Recql<tm1Pjb>/Recql<tm1Pjb> PMID:17158923
- Rheb (Ras homolog enriched in brain): Rheb<tm1.1Yelg>/Rheb<tm1.1Yelg> PMID:21321084
- Rnaseh2b (ribonuclease H2, subunit B): Rnaseh2b<tm1a(EUCOMM)Wtsi>/Rnaseh2b<tm1a(EUCOMM)Wtsi> PMID:22802351
- Rnf8 (ring finger protein 8): Rnf8<Gt(RRR260)Byg>/Rnf8<Gt(RRR260)Byg> PMID:20385750; Rnf8<Gt(AS0574)Wtsi>/Rnf8<Gt(AS0574)Wtsi> PMID:20385750
- Rpl29 (ribosomal protein L29): Rpl29<tm1Udel>/Rpl29<tm1Udel> PMID:17195189
- Sertad2 (SERTA domain containing 2): Sertad2<Gt(OST98734)Lex>/Sertad2<Gt(OST98734)Lex> PMID:16721052
- Shmt2 (serine hydroxymethyltransferase 2 (mitochondrial)): Shmt2<em1Jiha>/Shmt2<em1Jiha> PMID:29323231
- Sirt2 (sirtuin 2): Sirt2<tm1.1Cxd>/Sirt2<tm1.1Cxd> PMID:22014574
- Skil (SKI-like proto-oncogene): Skil<tm1.1Kluo>/Skil<tm1.1Kluo> PMID:19745809
- Slc7a11 (solute carrier family 7 (cationic amino acid transporter, y+ system), member 11): Slc7a11<tm1Hsat>/Slc7a11<tm1Hsat> PMID:16144837; Slc7a11<m1Mtka>/Slc7a11<m1Mtka> PMID:20308543
- Slk (STE20-like kinase): Slk<Gt(BC0415)Wtsi>/Slk<Gt(BC0415)Wtsi> PMID:24868594
- Smarcal1 (SNF2 related chromatin remodeling ATPase like 1): Smarcal1<tm1.1Cfbo>/Smarcal1<tm1.1Cfbo> PMID:22378147
- Sod1 (superoxide dismutase 1, soluble): Sod1<tm1Cje>/Sod1<tm1Cje> PMID:9264557
- Sprtn (SprT-like N-terminal domain): Sprtn<tm1Yjm>/Sprtn<tm1.2Yjm> PMID:25501849
- Stag1 (STAG1 cohesin complex component): Stag1<Gt(P099A04)Wrst>/Stag1<Gt(P099A04)Wrst> PMID:22415365
- Stip1 (stress-induced phosphoprotein 1): Stip1<tm1.2Mamp>/Stip1<tm1.2Mamp> PMID:23729591
- Tln2 (talin 2): Tln2<tm2Crit>/Tln2<tm2Crit> PMID:22925892
- Top1mt (DNA topoisomerase 1, mitochondrial): Top1mt<tm1.1Hlzh>/Top1mt<tm1.1Hlzh> PMID:22911747
- Topors (topoisomerase I binding, arginine/serine-rich): Topors<Gt(DTM034)Byg>/Topors<Gt(DTM034)Byg> PMID:20429939
- Trap1 (TNF receptor-associated protein 1): Trap1<Gt(E150H04)Wrst>/Trap1<Gt(E150H04)Wrst> PMID:25088416
- Txnrd2 (thioredoxin reductase 2): Txnrd2<tm1.1Marc>/Txnrd2<tm1.1Marc> PMID:15485910
- Ube2o (ubiquitin-conjugating enzyme E2O): Ube2o<tm1.1(KOMP)Mbp>/Ube2o<tm1.1(KOMP)Mbp> PMID:28162974
- Uimc1 (ubiquitin interaction motif containing 1): Uimc1<tm1.2Amj>/Uimc1<tm1.2Amj> PMID:22896338
- Wasl (WASP like actin nucleation promoting factor): Wasl<tm1Sbs>/Wasl<tm1Sbs> PMID:11584271
- Ybx1 (Y box protein 1): Ybx1<tm1Ley>/Ybx1<tm1Ley> PMID:15899865; Ybx1<tm1Tuch>/Ybx1<tm1Tuch> PMID:17082189

Further genes annotated to more specific terms (8):
Alg2, BC004004, Hus1, Map3k7, P2rx2, Sesn2, Sp2, Txnrd1

Phenotype: decreased fibroblast proliferation
reduction in the expansion rate of a fibroblast cell population by cell division
Identifier: MP:0011704
Synonyms: reduced fibroblast proliferation
Parent terms: is a decreased cell proliferation; is a abnormal fibroblast proliferation
Child terms with annotated genes: absent fibroblast proliferation (6); decreased dermal fibroblast proliferation (2); decreased lung fibroblast proliferation (2)
